# Congenital Atresia Of Pulmonary Artery

Organism: Homo sapiens
Source: Harmonizome dataset DisGeNET Gene-Disease Associations
Set type: disease
Association: gene-disease associations curated from genetic association studies
Measurement: genetic association by data aggregation from genome-wide association and other genetic association studies

Genes (19):
- GATA4 (GATA binding protein 4)
- ARHGAP31 (Rho GTPase activating protein 31)
- TMEM94 (transmembrane protein 94)
- FN1 (fibronectin 1)
- FADD (Fas associated via death domain)
- NOTCH1 (notch receptor 1)
- STRA6 (signaling receptor and transporter of retinol STRA6)
- RBPJ (recombination signal binding protein for immunoglobulin kappa J region)
- CRELD1 (CRELD disulfide isomerase 1)
- DVL3 (dishevelled segment polarity protein 3)
- DOCK6 (dedicator of cytokinesis 6)
- EOGT (EGF domain specific O-linked N-acetylglucosamine transferase)
- DLL4 (delta like canonical Notch ligand 4)
- GDF1 (growth differentiation factor 1)
- MMP21 (matrix metallopeptidase 21)
- PKD1L1 (polycystin 1 like 1, transient receptor potential channel interacting)
- CHD7 (chromodomain helicase DNA binding protein 7)
- CHDH (choline dehydrogenase)
- ISL1 (ISL LIM homeobox 1)

Link: https://www.disgenet.org/browser/0/1/0/C0265908
